Organism: Homo sapiens
Source: Enrichr library Orphanet Augmented 2021
Set type: genes associated with a disease
Resource: http://www.orphadata.org/

Genes (103):
- A2M (alpha-2-macroglobulin)
- ABCA8 (ATP binding cassette subfamily A member 8)
- ACACB (acetyl-CoA carboxylase beta)
- ACSM5 (acyl-CoA synthetase medium chain family member 5)
- ADAM33 (ADAM metallopeptidase domain 33)
- ADHFE1 (alcohol dehydrogenase iron containing 1)
- AGT (angiotensinogen)
- ALDH2 (aldehyde dehydrogenase 2 family member)
- AMY2B (amylase alpha 2B)
- ANGPTL1 (angiopoietin like 1)
- ATP1A2 (ATPase Na+/K+ transporting subunit alpha 2)
- BEST1 (bestrophin 1)
- BHMT2 (betaine--homocysteine S-methyltransferase 2)
- C1QTNF5 (C1q and TNF related 5)
- C1S (complement C1s)
- C3orf18 (chromosome 3 open reading frame 18)
- CALCOCO1 (calcium binding and coiled-coil domain 1)
- CAPN3 (calpain 3)
- CASQ1 (calsequestrin 1)
- CLEC3B (C-type lectin domain family 3 member B)
- COL5A3 (collagen type V alpha 3 chain)
- COX7A1 (cytochrome c oxidase subunit 7A1)
- CRY2 (cryptochrome circadian regulator 2)
- CRYAB (crystallin alpha B)
- CTSK (cathepsin K)
- CTXND1 (cortexin domain containing 1)
- CYP27A1 (cytochrome P450 family 27 subfamily A member 1)
- CYP4V2 (cytochrome P450 family 4 subfamily V member 2)
- DAAM2 (dishevelled associated activator of morphogenesis 2)
- DEFB119 (defensin beta 119)
- EFEMP2 (EGF-like fibulin extracellular matrix protein 2)
- ELN (elastin)
- ENPP2 (ectonucleotide pyrophosphatase/phosphodiesterase 2)
- EZH1 (enhancer of zeste 1 polycomb repressive complex 2 subunit)
- FAXDC2 (fatty acid hydroxylase domain containing 2)
- FRY (FRY microtubule binding protein)
- FXYD1 (FXYD domain containing ion transport regulator 1)
- GALNT15 (polypeptide N-acetylgalactosaminyltransferase 15)
- GAS7 (growth arrest specific 7)
- GPR155 (G protein-coupled receptor 155)
- GSTM2 (glutathione S-transferase mu 2)
- GSTM5 (glutathione S-transferase mu 5)
- H1-9P (H1.9 linker histone, pseudogene)
- HHATL (hedgehog acyltransferase like)
- HHIPL1 (HHIP like 1)
- HSPB2 (heat shock protein family B (small) member 2)
- HSPB6 (heat shock protein family B (small) member 6)
- IFFO1 (intermediate filament family orphan 1)
- IL11RA (interleukin 11 receptor subunit alpha)
- IRAG1 (inositol 1,4,5-triphosphate receptor associated 1)
- ITGA7 (integrin subunit alpha 7)
- ITIH5 (inter-alpha-trypsin inhibitor heavy chain 5)
- KY (kyphoscoliosis peptidase)
- LCNL1 (lipocalin like 1)
- LGI4 (leucine rich repeat LGI family member 4)
- LMOD1 (leiomodin 1)
- LRIT1 (leucine rich repeat, Ig-like and transmembrane domains 1)
- MAP1LC3A (microtubule associated protein 1 light chain 3 alpha)
- MYOM1 (myomesin 1)
- NKAPL (NFKB activating protein like)
- NPVF (neuropeptide VF precursor)
- OPN1LW (opsin 1, long wave sensitive)
- PCARE (photoreceptor cilium actin regulator)
- PDC (phosducin)
- PDGFRB (platelet derived growth factor receptor beta)
- PINK1 (PTEN induced kinase 1)
- PLA2G4C (phospholipase A2 group IVC)
- PLA2G5 (phospholipase A2 group V)
- PLAC9 (placenta associated 9)
- PLXDC1 (plexin domain containing 1)
- PNMA8B (PNMA family member 8B)
- PODN (podocan)
- POU6F1 (POU class 6 homeobox 1)
- PRCD (photoreceptor disc component)
- PRELP (proline and arginine rich end leucine rich repeat protein)
- PRPH2 (peripherin 2)
- PTGDS (prostaglandin D2 synthase)
- PYGM (glycogen phosphorylase, muscle associated)
- RASSF4 (Ras association domain family member 4)
- RCVRN (recoverin)
- RDH5 (retinol dehydrogenase 5)
- RFTN2 (raftlin family member 2)
- RGN (regucalcin)
- RHO (rhodopsin)
- RHOJ (ras homolog family member J)
- RLBP1 (retinaldehyde binding protein 1)
- RS1 (retinoschisin 1)
- RXRG (retinoid X receptor gamma)
- SEPTIN4 (septin 4)
- SERPINF1 (serpin family F member 1)
- SGCA (sarcoglycan alpha)
- SGCD (sarcoglycan delta)
- SGIP1 (SH3GL interacting endocytic adaptor 1)
- SLC1A7 (solute carrier family 1 member 7)
- SLC27A1 (solute carrier family 27 member 1)
- SYNE1 (spectrin repeat containing nuclear envelope protein 1)
- SYT11 (synaptotagmin 11)
- TF (transferrin)
- TMEM220 (transmembrane protein 220)
- UBAP1L (ubiquitin associated protein 1 like)
- VSTM4 (V-set and transmembrane domain containing 4)
- ZBTB20 (zinc finger and BTB domain containing 20)
- ZNF662 (zinc finger protein 662)

Set: Fundus albipunctatus ORPHA:227796
